Organism: Homo sapiens
Source: Enrichr library Rummagene signatures
Set type: gene sets mined from supplementary tables of open-access papers
Resource: https://rummagene.com/

Labelled up (100):
APOA4 CFH CRK FGB HP APOE TLN1 APOC2 C1QA APOC3 AFM F2 C1QC SERPIND1 CD14 ATRN CFI APOH LRG1 APOB VWF APOD HBD C8B SERPINA1
CLU ACTC1 HPR IGLL5 C5 MASP1 SERPINC1 LYZ CRP C9 APOA1 F9 PROS1 A2M AGT LUM APOM C7 ACTN1 PLTP GPLD1 SELL CFHR2 HBB C1QB
GSN F13B ORM1 PON1 APCS LGALS3BP FETUB RAP1B ORM2 FGG ITIH1 CFHR1 PPBP CD5L THBS1 RBP4 C2 HABP2 CLEC3B SERPINA3 C8G SERPINF2 C3 C4BPA ITIH2
C6 TTR SAA2 APOC1 PRDX2 APOF SERPINA6 KNG1 FGA AMBP C1RL HPX ITIH4 RAP1BL CNDP1 JCHAIN AHSG CPN2 IGLL1 PZP PLG SAA1 CFB IGFBP3 PRG2

Gene list: PMC7483484-Table 5.Xlsx-String Interactions Up unfilter-Unnamed 1
Study: PMC7483484
